Relations of Homo sapiens QPCT in MSigDB transcription factor motif sets, through Pathway Commons

QPCT has its expression controlled by ATF3; ETS2; PAX4.